Organism: Homo sapiens
Source: Probes & Drugs

Targets (5):
- PIK3CA (phosphatidylinositol-4,5-bisphosphate 3-kinase catalytic subunit alpha): cellular pActivity 5.09
- PIK3CB (phosphatidylinositol-4,5-bisphosphate 3-kinase catalytic subunit beta): cellular pActivity 7.03
- PIK3CD (phosphatidylinositol-4,5-bisphosphate 3-kinase catalytic subunit delta): cellular pActivity 8.11
- PIK3CG (phosphatidylinositol-4,5-bisphosphate 3-kinase catalytic subunit gamma): biochemical pActivity 7.14
- PIK3R1 (phosphoinositide-3-kinase regulatory subunit 1): cellular pActivity 5.09

Compound: LAS-191954
